AGING TRAITS (HEALTHSPAN, PARENTAL LIFESPAN OR LONGEVITY) (MULTIVARIATE ANALYSIS)
Homo sapiens, Enrichr library GWAS Catalog 2025

Set type: genes mapped to variants associated with a trait
Resource: https://www.ebi.ac.uk/gwas

Genes (24):
APOE, ATXN2, CELSR2, CHRNA3, CHRNA5, DEF8, DUSP22, FGD6, FOXO3, FURIN, HLA-DQA1, HLA-DRB1, HTT, IRF4, KCNK3, LDLR, LPA, MAGI3, PSRC1, SLC4A7, TCF7L2, TOX3, TYR, ZW10
